mitotic nuclear membrane disassembly
Rattus norvegicus, Gene Ontology annotations

The mitotic cell cycle process in which the controlled partial or complete breakdown of the nuclear membranes during occurs during mitosis.

Identifier: GO:0007077
Synonyms: mitotic nuclear envelope breakdown
Parent terms: is a nuclear membrane disassembly; is a mitotic cell cycle process
Aspect: biological process
Evidence codes: IEA electronic annotation; ISO sequence orthology; ISS sequence or structural similarity

Genes annotated directly (2):
- Cdk1 (cyclin-dependent kinase 1): involved in, IEA; ISO
- Dctn1 (dynactin subunit 1): involved in, ISS; ISO
